see if it is enriched in asthma
Homo sapiens, Enrichr library Enrichr Users Contributed Lists 2020

Set type: gene lists contributed by users
Resource: https://maayanlab.cloud/Enrichr

Genes (73):
EVI5 PATZ1 NFE2L3 CEP250 AURKA KCNJ6 COPS6 MDC1 NCOR2 MAFG CASP7 XPO1 CDK1 BCL6 TGM2 PPM1D MAFF XIAP ORC5 CASP3 AURKC USF2 BIRC8 FBXW11 HSP90AA1
RAN CEP128 CDCA8 PPP1CC XRCC6 LATS2 BIRC2 LZTS2 PRKACA DYRK1B RPS6KB1 ODF2 LATS1 NFE2L1 PRG2 SIPA1L2 ELAVL1 BACH2 UBE2S UBE2C MAFK DDIT3 PRKDC YWHAB USP9X
HSP90AA4P AP3M1 CDK2 CEP135 HDAC6 BIRC3 RASA1 NINL ARRB1 BIRC5 PLK1 CDK4 SSX2IP RPGRIP1L BECN1 AIP BATF3 F2RL1 FOSL2 INCENP DIABLO AURKB CASP9
